Organism: Homo sapiens
Source: miEAA, miRTarBase mature

microRNAs (36):
- hsa-let-7b-5p
- hsa-miR-1-3p
- hsa-miR-101-3p
- hsa-miR-101-5p
- hsa-miR-105-5p
- hsa-miR-124-3p
- hsa-miR-1247-5p
- hsa-miR-1323
- hsa-miR-136-5p
- hsa-miR-138-5p
- hsa-miR-140-5p
- hsa-miR-145-5p
- hsa-miR-199a-5p
- hsa-miR-206
- hsa-miR-3194-3p
- hsa-miR-329-3p
- hsa-miR-335-5p
- hsa-miR-338-5p
- hsa-miR-362-3p
- hsa-miR-3714
- hsa-miR-3910
- hsa-miR-4691-5p
- hsa-miR-4793-5p
- hsa-miR-495-3p
- hsa-miR-506-3p
- hsa-miR-515-5p
- hsa-miR-5196-3p
- hsa-miR-519e-5p
- hsa-miR-524-5p
- hsa-miR-548o-3p
- hsa-miR-5691
- hsa-miR-592
- hsa-miR-6792-3p
- hsa-miR-6805-3p
- hsa-miR-6884-3p
- hsa-miR-8485

microRNA set: SOX9
